GeneRIF Biological Term Annotations
Organism: Homo sapiens
Source: Harmonizome
Statements describing functions of genes distilled from biomedical publications

detoxifies: AKR1C2, FXN, GSTM1
anticd115: CCL2, CSF1R, IL6
erich: APOE, TTN
d1like: DRD1, LSM10
egf2b: HNF4A, PRPF3, TASP1
ltrdirected: AFF4, HSPG2
erplasma: STIM1, TRPC1
histologies: FGF1, FGFR2, IGFBP3, MET, SDHC
inductor: CCN2, IL6, PPARG
ftase: FNTA, FNTB, HDAC6
min1: CYP2C19, HSPA1A, HSPA1B
dampness: ADRB2, IL10, TNF
vlike: IFIT5, LY9
coexpresssed: S100A1, SYN1
aadinduced: ATF4, EIF2AK4
adpr1: ADIPOQ, ADIPOR1
olineu: SMAD2, TGFB1
cdcp1sfk: CDCP1, SRC
fazf: GATA2, ZBTB32
alpha1aars: ADRA1A, ADRA1B, ADRA1D, ARRB2, RGS2
ltalphagg: LTA, TNF
alphavbeta3cd47: CD47, ITGAV, ITGB3
ser167: AKT1, CCL2, ESR1, MTOR, PRKN, PIK3CA
mucosalassociated: MR1, TRA
fii: F10, F13A1, F2, F5, F7, MTHFR
dr5a: TNFRSF10B, TNFSF10
bicarbonatecontrolled: ADCY10, CFTR
alphareceptor: ADRA1A, ADRA1B, ADRA1D, IFNAR1, IL7, IL7R
park13: HTRA2, PINK1
nrd: ADAP1, NRDC, S100A11, S100A4
  An rRNA catabolic process that results in the targeted detection and degradation of aberrant rRNAs contained within translationally defective ribosomes, thereby acting as a quality-control system. (Gene Ontology, GO_0070651)
